microRNA set: RalA downstream regulated genes
Species: Homo sapiens
Database: miEAA, miRPathDB WikiPathways mature

microRNAs (10):
hsa-miR-181a-5p, hsa-miR-155-5p, hsa-miR-5585-3p, hsa-miR-5692b, hsa-miR-543, hsa-miR-4720-3p, hsa-miR-365a-3p, hsa-miR-143-3p, hsa-miR-224-5p, hsa-miR-5692c
